Organism: Homo sapiens
Source: miEAA, miRWalk GO mature

microRNAs (17):
- hsa-miR-19a-3p
- hsa-miR-155-5p
- hsa-miR-30a-5p
- hsa-miR-146a-5p
- hsa-let-7i-5p
- hsa-let-7i
- hsa-miR-106b-5p
- hsa-miR-335-5p
- hsa-miR-105-5p
- hsa-miR-92a-3p
- hsa-miR-1-3p
- hsa-miR-21-5p
- hsa-miR-186-5p
- hsa-miR-615-3p
- hsa-miR-19b-3p
- hsa-miR-26b-5p
- hsa-miR-16-5p

microRNA set: GO0060907 positive regulation of macrophage cytokine production
